GO term: pre-snoRNP complex
Species: Xenopus tropicalis
Database: Gene Ontology annotations
Description: A ribonucleoprotein complex that contains a precursor small nucleolar RNA (pre-snoRNA) and associated proteins, and forms during small nucleolar ribonucleoprotein complex (snoRNP) assembly. Pre-snoRNP complexes may contain proteins not found in the corresponding mature snoRNP complexes.
Identifier: GO:0070761
Synonyms: pre-small nucleolar ribonucleoprotein complex
Parent terms: is a ribonucleoprotein complex
Aspect: cellular component
Evidence codes: IBA biological aspect of ancestor

Genes annotated directly (1):
- znhit6 (zinc finger, HIT-type containing 6): part of, IBA
